Pseudoachondroplasia
Homo sapiens, Enrichr library Rare Diseases AutoRIF ARCHS4 Predictions

Set type: genes associated with a disease
Resource: https://amp.pharm.mssm.edu/geneshot/

Genes (200):
PLXNB2, PXDC1, LZTS2, ATRN, SCAF1, SEC61A1, MYLK, LRP1, TSPAN4, PLOD1, CD151, PRRX1, PARVA, SERPINF1, ECM1, CSPG4, SH3BP4, EPB41L2, FNDC3B, CDC42BPB, MXRA8, CCN2, TMEM63B, LRP10, PDGFRB,
LRRC32, EMILIN1, CREB3L1, TIMP2, TRIM8, FKBP10, SYDE1, COL1A1, COL6A2, FBLN5, PHLDB1, TAGLN, SERPINH1, COL5A1, LMF2, SRC, FBN1, FBLN2, ZCCHC24, LIMS2, DAPK3, NFE2L1, ACTN4, MTSS2, SH3PXD2A,
IGFBP7, MINK1, MYO1C, NDST1, NAGLU, TSPAN9, ADGRA2, SLC12A4, SASH1, GPC1, LOX, RRBP1, PIP5K1C, ITGB5, COL1A2, SNX33, EXT1, PPARD, SSC5D, LOXL1, SCARF2, LTBP2, SEPTIN9, PLEKHM2, SELENON,
PTK7, HTRA1, SPARC, CDH11, RHBDF1, CLCN7, HDLBP, CTHRC1, IGFBP4, COL5A2, MRGPRF, LAMA4, CCDC80, BCAR1, ADAM33, MAPKAPK2, EVC, TPM4, KIRREL1, NOMO1, GRINA, NBL1, P4HB, PCOLCE, ATN1,
COL4A2, NCOR2, ZNF469, RCN3, PLOD3, CENPB, CD248, CYTH3, ACTN1, LAMC1, SH3PXD2B, NIBAN2, CHMP4B, AEBP1, FKBP9, LOXL2, SDF4, COL12A1, SLC39A7, C1R, ARFGAP1, JCAD, BGN, NID1, EHD2,
CIC, ANKRD52, NID2, C1S, COL6A3, LAMB1, MMP14, CALD1, COL18A1, EPAS1, LTBP3, AKT1, CHPF2, CNOT12, DVL3, HEG1, PTPN23, NOMO2, LAMB2, COL16A1, LTBP1, ERF, EFEMP2, CTIF, POFUT2,
MMP2, ADAMTS2, CHPF, TTYH3, LMNA, CDC42EP1, ZSWIM8, BMP1, TNS2, ZC3H7B, SLC39A13, MYL9, ABL1, GAS6, ANGPTL2, CYB5R3, PXDN, INF2, CKAP4, TNS3, DDR2, THBS2, KANK2, INPPL1, H6PD,
FSTL1, MOGS, SDC3, VASN, MRC2, ISLR, RAB11FIP5, RRAS, ARHGAP31, CD81, NUCB1, SNX9, MXRA5, TAOK2, ARHGEF11, MFGE8, COL6A1, FN1, ARHGEF17, RUSF1, SORBS3, SKI, TRAM2, COL3A1, LAMP1
